# mechanosensitive monoatomic cation channel activity

Organism: Caenorhabditis elegans
Source: Gene Ontology annotations
Aspect: molecular function
Evidence codes: IBA biological aspect of ancestor

Enables the transmembrane transfer of a monoatomic cation by a channel that opens in response to a mechanical stress.

Genes annotated directly (1):
- pezo-1 (Piezo-type mechanosensitive ion channel component 1): enables, IBA

Identifier: GO:0140135
Synonyms: mechanically-gated cation channel activity
Parent terms: is a monoatomic cation channel activity; is a mechanosensitive monoatomic ion channel activity
